Pneumonia
Homo sapiens, miEAA, HMDD precursor

microRNAs (5):
hsa-mir-146a hsa-mir-1247 hsa-mir-100 hsa-mir-203a hsa-mir-155
